Organism: Rattus norvegicus
Source: Rat Genome Database, Mammalian Phenotype annotations

Genes whose perturbation gives this phenotype (1):
- C3 (complement C3): PMID:30256128

Phenotype: decreased urine adrenaline level
a reduced amount of adrenaline in the urine compared to the normal state
Identifier: MP:0030771
Synonyms: decreased urine epinephrine level; reduced urine adrenaline level; reduced urine epinephrine level
Parent terms: is a decreased adrenaline level; is a decreased urine catecholamine level
